PD183324
Homo sapiens, Probes & Drugs

Targets (5):
- ADRA2A (adrenoceptor alpha 2A): biochemical pActivity 5.3
- ADRA2C (adrenoceptor alpha 2C): biochemical pActivity 5.3
- HTR2A (5-hydroxytryptamine receptor 2A): biochemical pActivity 5.54
- ADRA2B (adrenoceptor alpha 2B): biochemical pActivity 5.3
- HTR2C (5-hydroxytryptamine receptor 2C): biochemical pActivity 5.87
